Organism: Homo sapiens
Source: miEAA, GO Annotations indirect mature

microRNAs (81):
hsa-miR-631, hsa-miR-4478, hsa-let-7f-5p, hsa-miR-223-3p, hsa-miR-3689b-3p, hsa-miR-455-3p, hsa-miR-6888-5p, hsa-miR-4458, hsa-miR-539-5p, hsa-miR-4728-5p, hsa-miR-4477a, hsa-miR-934, hsa-miR-378b, hsa-miR-3661, hsa-miR-3120-5p, hsa-let-7g-5p, hsa-miR-26b-5p, hsa-miR-30b-3p, hsa-miR-7162-3p, hsa-miR-665, hsa-miR-6780a-5p, hsa-miR-1273h-5p, hsa-miR-155-5p, hsa-let-7b-5p, hsa-miR-887-5p,
hsa-miR-9-5p, hsa-miR-16-1-3p, hsa-miR-485-5p, hsa-miR-202-3p, hsa-miR-7106-5p, hsa-miR-6888-3p, hsa-miR-1251-3p, hsa-miR-3689c, hsa-miR-1243, hsa-miR-6883-5p, hsa-miR-219b-3p, hsa-miR-30c-2-3p, hsa-miR-3619-5p, hsa-miR-6788-5p, hsa-miR-3654, hsa-let-7c-5p, hsa-miR-378e, hsa-miR-6884-5p, hsa-miR-4714-5p, hsa-miR-6516-5p, hsa-miR-378f, hsa-miR-214-3p, hsa-miR-149-3p, hsa-miR-378h, hsa-miR-98-5p,
hsa-miR-302f, hsa-miR-7160-5p, hsa-miR-422a, hsa-miR-378a-3p, hsa-miR-378d, hsa-miR-378c, hsa-let-7a-5p, hsa-miR-4697-3p, hsa-miR-30c-1-3p, hsa-miR-3929, hsa-miR-4291, hsa-miR-3689a-3p, hsa-miR-6799-5p, hsa-miR-29b-2-5p, hsa-miR-890, hsa-miR-6785-5p, hsa-miR-622, hsa-miR-3618, hsa-miR-6779-5p, hsa-miR-659-3p, hsa-miR-4500, hsa-let-7i-5p, hsa-let-7d-5p, hsa-miR-148b-3p, hsa-miR-761,
hsa-miR-152-3p, hsa-miR-5589-3p, hsa-let-7e-5p, hsa-miR-378i, hsa-miR-148a-3p, hsa-miR-4519

microRNA set: antigen processing and presentation following phagocytosis (GO:0002747)
